iModulon: ArlRS iModulon
Species: Staphylococcus aureus USA300
Database: iModulonDB, dataset staph_precise165
Function: Virulence
Category: regulatory
Method: independent component analysis of an RNA expression compendium
Expression variance explained: 0.15%

Member genes:
- mycA (USA300HOU_RS00555): oleate hydratase [Function unknown]
- mgrA (USA300HOU_RS03710): MarR family transcriptional regulator [Transcription]
- USA300HOU_RS03715: GTP-binding protein [Function unknown]
- gseA (USA300HOU_RS05215): serine protease [Amino acid transport and metabolism]
- lipl71 (USA300HOU_RS06275): cell wall hydrolase [Cell wall/membrane/envelope biogenesis]
- eprH (USA300HOU_RS06280): methicillin resistance protein [Defense mechanisms]
- dprA (USA300HOU_RS06285): DNA-processing protein DprA [Replication, recombination and repair]
- arlS (USA300HOU_RS07215): two-component sensor histidine kinase [Signal transduction mechanisms]
- arlR (USA300HOU_RS07220): DNA-binding response regulator [Signal transduction mechanisms]
- USA300HOU_RS10815: hypothetical protein
- iraC (USA300HOU_RS12435): AraC family transcriptional regulator [Transcription]
- USA300HOU_RS13445: hypothetical protein
